Golgi-associated vesicle membrane
Caenorhabditis elegans, Gene Ontology annotations

The lipid bilayer surrounding a vesicle associated with the Golgi apparatus.

Identifier: GO:0030660
Parent terms: is a cytoplasmic vesicle membrane; is a bounding membrane of organelle; part of Golgi-associated vesicle
Child terms with annotated genes: trans-Golgi network transport vesicle membrane (9); COPI-coated vesicle membrane (9)
Aspect: cellular component
Evidence codes: IBA biological aspect of ancestor; ISS sequence or structural similarity

Genes annotated directly (1):
- imp-1 (IntraMembrane Protease (IMPAS) family): is active in, IBA | located in, ISS PMID:15533247

Further genes annotated to more specific terms (18):
Y45G5AM.9, unc-101, sel-9, copg-1, copb-1, Y41C4A.32, apb-1, aps-1, apm-1, copb-2, copa-1, cope-1, unc-17, clic-1, copd-1, apg-1, chc-1, copz-1
